Organism: Saccharomyces cerevisiae S288C
Source: Gene Ontology annotations
Aspect: cellular component
Evidence codes: IPI physical interaction

Genes annotated directly (2):
- CCS1 (copper chaperone CCS1): part of, IPI PMID:11524675
- SOD1: part of, IPI PMID:10026301; IPI PMID:11524675

GO term: superoxide dismutase complex
A protein complex which is capable of superoxide dismutase activity.
Identifier: GO:1902693
Parent terms: is a oxidoreductase complex
